PALMITIC ACID (16:0) LEVELS
Homo sapiens, Enrichr library GWAS Catalog 2025

Set type: genes mapped to variants associated with a trait
Resource: https://www.ebi.ac.uk/gwas

Genes (15):
SCD ALG14 HS6ST1 CNN3 PTPRD ZNF385D GCKR TLCD4 B4GALT5 XRCC2 SLC15A4 GRIK2 PKD2L1 RWDD3 LSM5
